Muscle cells, Embryos
Caenorhabditis elegans, singleCellBase

Subtypes: Pharyngeal muscle; Body wall muscle
Papers: C. elegansA lineage-resolved molecular atlas of embryogenesis at single-cell resolution
Tissue: Embryos

Markers, PMID 31488706 (2):
tnc-2 tni-4

Markers, PMID 31488706 (2):
hlh-1, myo-3
